amino acid:monoatomic cation symporter activity
Homo sapiens, Harmonizome dataset GO Molecular Function Annotations 2025

Link: http://amigo.geneontology.org/amigo/term/GO:0005416
Set type: molecular function
Association: gene-molecular function associations from curated gene annotations
Measurement: association by literature curation

Genes (11):
SLC38A4, SLC25A18, SLC38A1, SLC6A13, SLC36A3, SLC36A1, SLC25A22, SLC38A2, SLC6A6, SLC36A2, SLC6A9
